quiescence variant WBPhenotype:0001524
Caenorhabditis elegans, WormEnrichr library Phenotypes WormBase 2018

Set type: genes associated with a phenotype

Genes (48):
ceh-10, B0244.13, nmr-1, dat-1, lim-6, rack-1, ced-5, ceh-17, tdc-1, lag-2, nlp-22, acy-1, B0244.t3, pde-4, daf-2, osm-11, osm-7, glp-1, let-23, pdfr-1, kin-2, goa-1, B0244.t1, osm-3, tbh-1,
crh-1, tax-6, cnb-1, lin-12, ceh-14, ida-1, flp-11, bre-4, ser-4, jnk-1, plc-3, dop-1, osm-6, unc-49, npr-1, egl-4, sym-3, kin-29, unc-25, aptf-1, shk-1, T01B6.1, gsa-1
